GO term: MLL1 complex
Species: Caenorhabditis elegans
Database: Gene Ontology annotations
Description: A protein complex that can methylate lysine-4 of histone H3. MLL1/MLL is the catalytic methyltransferase subunit, and the complex also contains the core components ASH2L, HCFC1/HCF1 WDR5 and RBBP5.
Identifier: GO:0071339
Parent terms: is a MLL1/2 complex
Aspect: cellular component
Evidence codes: IBA biological aspect of ancestor; IEA electronic annotation

Genes annotated directly (3):
- mcrs-1 (FHA domain-containing protein): part of, IEA
- Y43F8C.6 (Chromatin complexes subunit BAP18;SANT domain-containing protein): part of, IBA
- Y48A6C.4 (Pre-rRNA-processing protein Ipi1 N-terminal domain-containing protein): part of, IBA
